Organism: Homo sapiens
Source: Enrichr library Jensen COMPARTMENTS
Set type: proteins located in a subcellular compartment
Resource: http://compartments.jensenlab.org/

Genes (67):
- ACAA1 (acetyl-CoA acyltransferase 1)
- ACAA2 (acetyl-CoA acyltransferase 2)
- AK1 (adenylate kinase 1)
- AK2 (adenylate kinase 2)
- ALDH3A2 (aldehyde dehydrogenase 3 family member A2)
- ALDOA (aldolase, fructose-bisphosphate A)
- AMPD1 (adenosine monophosphate deaminase 1)
- ASB9 (ankyrin repeat and SOCS box containing 9)
- CACTIN (cactin, spliceosome C complex subunit)
- CDIPT (CDP-diacylglycerol--inositol 3-phosphatidyltransferase)
- CFD (complement factor D)
- CKB (creatine kinase B)
- CKM (creatine kinase, M-type)
- CKMT1A (creatine kinase, mitochondrial 1A)
- CKMT1B (creatine kinase, mitochondrial 1B)
- CKMT2 (creatine kinase, mitochondrial 2)
- CMPK2 (cytidine/uridine monophosphate kinase 2)
- CPB1 (carboxypeptidase B1)
- CRYAB (crystallin alpha B)
- CS (citrate synthase)
- CYCS (cytochrome c, somatic)
- DHODH (dihydroorotate dehydrogenase (quinone))
- DTNB (dystrobrevin beta)
- ERAL1 (Era like 12S mitochondrial rRNA chaperone 1)
- FBP1 (fructose-bisphosphatase 1)
- FXYD3 (FXYD domain containing ion transport regulator 3)
- GAPDH (glyceraldehyde-3-phosphate dehydrogenase)
- GCK (glucokinase)
- GK (glycerol kinase)
- GPD2 (glycerol-3-phosphate dehydrogenase 2)
- HK2 (hexokinase 2)
- HK3 (hexokinase 3)
- HPSE (heparanase)
- HSD17B10 (hydroxysteroid 17-beta dehydrogenase 10)
- HSPA9 (heat shock protein family A (Hsp70) member 9)
- HSPB7 (heat shock protein family B (small) member 7)
- KRT3 (keratin 3)
- LARGE2 (LARGE xylosyl- and glucuronyltransferase 2)
- LIG3 (DNA ligase 3)
- MDH2 (malate dehydrogenase 2)
- MKI67 (marker of proliferation Ki-67)
- MLX (MAX dimerization protein MLX)
- MMP11 (matrix metallopeptidase 11)
- MYCL (MYCL proto-oncogene, bHLH transcription factor)
- MYL11 (myosin light chain 11)
- MYL12B (myosin light chain 12B)
- NME4 (NME/NM23 nucleoside diphosphate kinase 4)
- PLEC (plectin)
- PRR16 (proline rich 16)
- RAPSN (receptor associated protein of the synapse)
- RARS2 (arginyl-tRNA synthetase 2, mitochondrial)
- RCSD1 (RCSD domain containing 1)
- RPL37 (ribosomal protein L37)
- SERPINB6 (serpin family B member 6)
- SLC25A5 (solute carrier family 25 member 5)
- SLC25A6 (solute carrier family 25 member 6)
- SLCO1A2 (solute carrier organic anion transporter family member 1A2)
- SNCB (synuclein beta)
- STX1B (syntaxin 1B)
- SYNGR3 (synaptogyrin 3)
- TKT (transketolase)
- UCHL3 (ubiquitin C-terminal hydrolase L3)
- UCP1 (uncoupling protein 1)
- VDAC1 (voltage dependent anion channel 1)
- WDTC1 (WD and tetratricopeptide repeats 1)
- XK (X-linked Kx blood group antigen, Kell and VPS13A binding protein)
- ZFPM1 (zinc finger protein, FOG family member 1)

Set: Mitochondrial creatine kinase complex
